# cellular response to hydrogen peroxide

Organism: Rattus norvegicus
Source: Gene Ontology annotations
Aspect: biological process
Evidence codes: IBA biological aspect of ancestor; IDA direct assay; IEA electronic annotation; IEP expression pattern; IMP mutant phenotype; ISO sequence orthology; ISS sequence or structural similarity

Any process that results in a change in state or activity of a cell (in terms of movement, secretion, enzyme production, gene expression, etc.) as a result of a hydrogen peroxide (H2O2) stimulus.

Genes annotated directly (95):
- Ep300 (EP300 lysine acetyltransferase): involved in, IEP PMID:17457521
- Ankzf1 (ankyrin repeat and zinc finger peptidyl tRNA hydrolase 1): involved in, ISS; ISO
- Myb (MYB proto-oncogene, transcription factor): involved in, IEP PMID:23824072
- Becn1 (beclin 1): involved in, IEP PMID:23314838
- Hdac2 (histone deacetylase 2): involved in, IDA PMID:19553350
- Sirt1 (sirtuin 1): involved in, IEP PMID:17581637; ISO
- Nppa (natriuretic peptide A): involved in, IEP PMID:27249171
- Il6 (interleukin 6): involved in, IEP PMID:12884291; ISO
- Ptpn11 (protein tyrosine phosphatase, non-receptor type 11): involved in, IEP PMID:19348936
- Stat6 (signal transducer and activator of transcription 6): involved in, IDA PMID:22504638
- Hsd3b1 (hydroxy-delta-5-steroid dehydrogenase, 3 beta- and steroid delta-isomerase 1): involved in, IEP PMID:16374549
- Mdm2 (MDM2 proto-oncogene): involved in, IEP PMID:19638633
- Top2b (DNA topoisomerase II beta): involved in, IDA PMID:22019940
- Map1lc3a (microtubule-associated protein 1 light chain 3 alpha): involved in, IEP PMID:23314838
- Aqp1 (aquaporin 1): involved in, ISS; ISO
- Cpe (carboxypeptidase E): involved in, IMP PMID:25426952
- Sirpa (signal-regulatory protein alpha): involved in, IMP (occurs in macrophage) PMID:16055727
- Cdk1 (cyclin-dependent kinase 1): involved in, IEP PMID:16179908
- Cblb (Cbl proto-oncogene B): involved in, IEP PMID:14715702
- Mir21 (microRNA 21): involved in, IEP PMID:19336275
- Tmem132a (transmembrane protein 132A): involved in, IEP PMID:29568958
- Lcn2 (lipocalin 2): involved in, IDA PMID:19129400
- Rbfox2 (RNA binding fox-1 homolog 2): involved in, IEP PMID:35641779
- Rnf146 (ring finger protein 146): involved in, IMP PMID:24842055
- Il18 (interleukin 18): involved in, IEP PMID:12684057
- Axl (Axl receptor tyrosine kinase): involved in, IDA PMID:20479336
- Klf6 (KLF transcription factor 6): involved in, IEP PMID:18406357
- Mir126a (microRNA 126a): involved in, IEP PMID:31999938
- Mir103a2 (microRNA 103a-2): involved in, IDA PMID:26038570
- Hsp90aa1 (heat shock protein 90 alpha family class A member 1): involved in, IEP PMID:39855313
- Sphk1 (sphingosine kinase 1): acts upstream of or within, ISO | involved in, IEP PMID:17158340
- Nkx2-5 (NK2 homeobox 5): involved in, IEP PMID:23744058
- Pdgfd (platelet derived growth factor D): involved in, IEP PMID:16189269
- Fyn (FYN proto-oncogene, Src family tyrosine kinase): involved in, IDA (occurs in cardiac muscle cell) PMID:27525436
- Ets1 (ETS proto-oncogene 1, transcription factor): involved in, IEP PMID:16192649
- Arg1 (arginase 1): involved in, IEP PMID:18001708
- Trpc6 (transient receptor potential cation channel, subfamily C, member 6): involved in, IDA PMID:20501650
- Fas (Fas cell surface death receptor): involved in, IEP PMID:12111799; IEP PMID:16157298
- Optn (optineurin): involved in, IEP PMID:28776281
- Dicer1 (dicer 1 ribonuclease III): involved in, IEP PMID:23239824
- Mir103a1 (microRNA 103a-1): involved in, IDA PMID:26038570
- Kat5 (lysine acetyltransferase 5): involved in, IEP PMID:15985650
- F3 (coagulation factor III, tissue factor): involved in, IEP PMID:10190887
- Klf2 (KLF transcription factor 2): involved in, IEP PMID:18406357
- Gata5 (GATA binding protein 5): involved in, IEP PMID:25726415
- Rhob (ras homolog family member B): involved in, ISS; IEA
- Nqo1 (NAD(P)H quinone dehydrogenase 1): involved in, IDA PMID:28271112
- Mif (macrophage migration inhibitory factor): involved in, IEP PMID:19799867
- Serpine1 (serpin family E member 1): involved in, IEP PMID:12409145
- Ager (advanced glycosylation end product-specific receptor): involved in, IEP PMID:19885844
- Il18rap (interleukin 18 receptor accessory protein): involved in, IEP PMID:12684057
- Ppp5c (protein phosphatase 5, catalytic subunit): involved in, IEP PMID:19038359; IDA PMID:20674765
- Cst3 (cystatin C): involved in, IEP PMID:17440810
- Mff (mitochondrial fission factor): involved in, IEP PMID:23867156
- Xiap (X-linked inhibitor of apoptosis): involved in, IEP PMID:16157298
- Hspb1 (heat shock protein family B (small) member 1): involved in, IEP PMID:16324708
- Klf4 (KLF transcription factor 4): involved in, IEP PMID:18406357
- Ern1 (endoplasmic reticulum to nucleus signaling 1): involved in, IEP PMID:29568958
- Arpc2 (actin related protein 2/3 complex, subunit 2): involved in, IEP PMID:24152438
- Prkaa1 (protein kinase AMP-activated catalytic subunit alpha 1): involved in, IEP PMID:18081811
- Hspa8 (heat shock protein family A (Hsp70) member 8): involved in, IEP PMID:10329212
- Apex1 (apurinic/apyrimidinic endodeoxyribonuclease 1): involved in, IEP PMID:12173070; IDA PMID:12884291
- Foxo1 (forkhead box O1): involved in, IEP PMID:22417654
- Anxa1 (annexin A1): involved in, IMP PMID:8607818
- Cfh (complement factor H): involved in, IEP PMID:20484586
- Casp12 (caspase 12): involved in, IEP PMID:29568958
- Daxx (death-domain associated protein): involved in, IEP PMID:19017466
- Src (SRC proto-oncogene, non-receptor tyrosine kinase): acts upstream of or within, ISO | involved in, IEP PMID:8807585; IEA
- Ngb (neuroglobin): involved in, IMP PMID:18083144
- Il18bp (interleukin 18 binding protein): involved in, IEP PMID:12684057
- Hsf1 (heat shock transcription factor 1): involved in, IMP PMID:22426029
- Cfl1 (cofilin 1): involved in, IDA PMID:23765104
- Hif1a (hypoxia inducible factor 1 subunit alpha): involved in, IEP PMID:16735674
- Bax (BCL2 associated X, apoptosis regulator): involved in, IEP PMID:25726415
- Aifm1 (apoptosis inducing factor, mitochondria associated 1): involved in, IEP PMID:11781347
- Ppif (peptidylprolyl isomerase F): involved in, ISS; IBA; ISO
- Oser1 (oxidative stress responsive serine-rich 1): involved in, IBA
- Myh7 (myosin heavy chain 7): involved in, IEP PMID:27249171
- Shc1 (SHC adaptor protein 1): involved in, IEP PMID:16699171
- Map3k5 (mitogen-activated protein kinase kinase kinase 5): involved in, IEP PMID:16157298; ISO
- Pcna (proliferating cell nuclear antigen): involved in, IEP PMID:16179908
- Trpm2 (transient receptor potential cation channel, subfamily M, member 2): involved in, IDA PMID:16651700; ISS; ISO
- Cbx8 (chromobox 8): involved in, IEP PMID:23572236
- Traf6 (TNF receptor associated factor 6): involved in, IEP PMID:27249171
- H19 (H19 imprinted maternally expressed transcript): involved in, IDA PMID:26038570
- Rps3l1 (ribosomal protein S3 like 1): involved in, IEA
- Capn1 (calpain 1): involved in, IMP PMID:22402252
- Gsk3b (glycogen synthase kinase 3 beta): involved in, IEP PMID:18005341
- Bnip3 (BCL2 interacting protein 3): involved in, IMP PMID:19539716; IEP PMID:28661226
- Sirt6 (sirtuin 6): involved in, IEP PMID:30894089
- Cyp1b1 (cytochrome P450, family 1, subfamily b, polypeptide 1): involved in, ISS; ISO
- Bcl2 (BCL2, apoptosis regulator): involved in, IEP PMID:16157298
- Mir210 (microRNA 210): involved in, IMP PMID:28661226
- Mir107 (microRNA 107): involved in, IDA PMID:26038570
- Nol3 (nucleolar protein 3): involved in, IEP PMID:16157298

Genes annotated directly: involved in, IEA; ISO (10):
- Abl1 (ABL proto-oncogene 1, non-receptor tyrosine kinase)
- Ect2 (epithelial cell transforming 2)
- Edn1 (endothelin 1)
- Nfe2l2 (NFE2 like bZIP transcription factor 2)
- Plekha1 (pleckstrin homology domain containing A1)
- Ppef2 (protein phosphatase with EF-hand domain 2)
- Ripk1 (receptor interacting serine/threonine kinase 1)
- Setx (senataxin)
- Tnfaip3 (TNF alpha induced protein 3)
- Trpa1 (transient receptor potential cation channel, subfamily A, member 1)

Genes annotated directly: involved in, ISO (12):
- Zfp580 (zinc finger protein 580)
- Hdac6 (histone deacetylase 6)
- Rela (RELA proto-oncogene, NF-kB subunit)
- Ripk3 (receptor-interacting serine-threonine kinase 3)
- Mapk7 (mitogen-activated protein kinase 7)
- Fabp1 (fatty acid binding protein 1)
- Prkcd (protein kinase C, delta)
- Mapk13 (mitogen activated protein kinase 13)
- Park7 (Parkinsonism associated deglycase)
- Fxn (frataxin)
- Net1 (neuroepithelial cell transforming 1)
- Rps3 (ribosomal protein S3)

Genes annotated directly: acts upstream of or within, ISO (8):
Cdkn2a Ezh2 Kdm6b Mapk8 Pcgf2 Pdgfrb Smpd3 Zfp277

Further genes annotated to more specific terms (2):
Cat, Txn1

Identifier: GO:0070301
Parent terms: is a cellular response to reactive oxygen species; is a response to hydrogen peroxide
Child terms with annotated genes: cellular detoxification of hydrogen peroxide (2)
